GO term: DNA replication, removal of RNA primer
Species: Xenopus tropicalis
Database: Gene Ontology annotations
Description: Removal of the Okazaki RNA primer from the lagging strand of replicating DNA, by a combination of the actions of DNA polymerase, DNA helicase and an endonuclease.
Identifier: GO:0043137
Synonyms: Okazaki initiator RNA removal
Parent terms: is a RNA catabolic process; part of DNA replication
Aspect: biological process
Evidence codes: IBA biological aspect of ancestor; IEA electronic annotation

Genes annotated directly (3):
- fen1 (flap structure-specific endonuclease 1): acts upstream of or within, IEA
- LOC100493932 (ribonuclease H1-like): involved in, IBA
- rnaseh1 (ribonuclease H1): involved in, IBA
